GO term: vesicle-mediated transport in synapse
Species: Bos taurus
Database: Gene Ontology annotations
Description: Any vesicle-mediated transport that occurs in a synapse.
Identifier: GO:0099003
Parent terms: is a vesicle-mediated transport
Child terms with annotated genes: synaptic vesicle exocytosis (25); synaptic vesicle budding from endosome (1); postsynaptic neurotransmitter receptor internalization (4); synaptic vesicle cycle (67)
Aspect: biological process
Evidence codes: IEA electronic annotation

Genes annotated directly (1):
- AP2M1 (adaptor related protein complex 2 subunit mu 1): involved in, IEA

Further genes annotated to more specific terms (69):
AP2A2 AP2B1 AP3B2 AP3D1 AP3M1 AP3M2 ATP6V0A1 ATP6V0A4 ATP6V0D1 ATP6V1C1 ATP6V1D ATP6V1G1 ATP6V1G2 ATP6V1G3 ATP6V1H BLOC1S6 BSN CADPS CADPS2 CDH2 CPLX1 CPLX2 CPLX3 CPLX4 DNAJC6
DNM1 DNM2 FCHO2 GIT1 HSPA8 ITSN1 MX1 MX2 MYO6 NLGN3 OPHN1 OTOF PACSIN1 PPFIA3 RAB3A RIMS1 RPH3A RPH3AL SCRIB SLC17A6 SLC17A7 SLC18A2 SLC32A1 SNAP25 SNAP29
SNAP47 SNCA SNCB SNCG STON1 STX19 STX1B STXBP1 STXBP2 SV2A SYN1 SYN2 SYNDIG1 SYNJ1 SYNJ2 SYT1 SYT8 UNC13C VAMP2
